DROSHA
Homo sapiens, miEAA, NPInter mature

microRNAs (6):
hsa-miR-1298-5p hsa-miR-155-3p hsa-miR-30d-3p hsa-miR-491-3p hsa-miR-505-3p hsa-miR-760
